Organism: Homo sapiens
Source: Rat Genome Database disease ontology annotations
Evidence codes: IAGP association of genotype and phenotype

Genes annotated directly (2):
- GNS (glucosamine (N-acetyl)-6-sulfatase): IAGP from ClinVar; IAGP from OMIM; IAGP from ClinVar PMID:12573255; 8 more
- MOK (MOK protein kinase): IAGP from ClinVar PMID:25741868

Disease: mucopolysaccharidosis type IIID
A mucopolysaccharidosis III that has material basis in homozygous or compound heterozygous mutation in GNS on chromosome 12q14.3.
Identifier: DOID:0111402
Synonyms: GNS deficiency; MPS 3 D; MPS3D; MPS III D; MPS IIID; MPS IIID - Sanfilippo syndrome D
Parent terms: is a autosomal recessive disease; is a mucopolysaccharidosis III
